Organism: Homo sapiens
Source: Harmonizome dataset DisGeNET Gene-Disease Associations
Set type: disease
Association: gene-disease associations curated from genetic association studies
Measurement: genetic association by data aggregation from genome-wide association and other genetic association studies

Genes (386):
ABAT ABCB1 ACACA ACAT1 ADIPOQ ADIPOR2 ADM AGRP AHSA1 AIMP2 AKAP6 AKT1 ALB ALPL AMY1A AMY1B AMY1C ANGPTL3 ANGPTL4 ANGPTL6 APOB AQP2 ARC ARG1 ARVCF
ASB3 ATM ATP8A2 ATRX AVP AVPR2 BCHE BCOR BDNF BEST1 BMS1 BRCA1 BRCA2 C1QL1 C4A C9orf72 CADM1 CALCA CALR CARD16 CARF CARMIL1 CARTPT CBS CCK
CCKAR CCL28 CCND1 CCNE1 CCR1 CD200R1 CD247 CD38 CD3D CD3E CDAN1 CDH9 CDKN2A CEP70 CFTR CGA CGB3 CGB5 CGB8 CHPT1 CLOCK CNR1 CNTN4 CNTN5 CNTN6
COMT CPN1 CPN2 CRH CRHR1 CRHR2 CRK CRP CRYGD CSGALNACT1 CTBP2 CTRC CX3CL1 CYP17A1 CYP19A1 CYP2B6 DAXX DBH DBI DHDDS DLL1 DMD DNTT DPP4 DRD2
DRD3 DRD4 DYRK3 EBF1 EGFR EHMT1 ELK3 EPHB1 EPHB2 EPHX2 EPO ERAP1 ERLEC1 ESR1 ESR2 ETFA FAAH FAS FASN FBN1 FGF21 FIP1L1 FLI1 FOXP1 FTO
GAL GBA1 GCG GDF11 GDF15 GFAP GFER GFRAL GHRL GHSR GIP GJA1 GLA GLI2 GLP1R GOLGA6A GPR55 GPR88 GPT GRAP2 GRHL3 GRIA3 GRIN2B H2AX HCRT
HCRTR2 HDAC4 HIF1A HLA-B HLA-DRB1 HLCS HMBS HMGB1 HMGCL HPGDS HSD11B2 HTR1B HTR1D HTR2A HTR2B HTR2C HTR3A HTR3B HTR4 IFNA2 IFNG IFNGR1 IGF1 IGFBP1 IGH
IK IL10 IL12A IL12B IL15 IL18 IL1A IL1B IL1RN IL2 IL23R IL6 IL6ST INHBB INSL5 IRF2BP2 JAK2 KCNN3 KDR KLRC4 KRAS KRT7 LDLR LEP LEPR
LRIT1 LTB LYZ MAGEL2 MAOA MAPK1 MAPK10 MAPK14 MBOAT4 MBP MC2R MC3R MC4R MCL1 MDK MECP2 MEFV MGMT MLN MLX MMACHC MMADHC MMP9 MMUT MNAT1
MPL MRAP MSTN MT-CO1 MT-CO2 MT-CO3 MT-ND1 MT-ND4 MT-ND5 MT-ND6 MTOR MUC1 MYD88 NABP1 NBEAL1 NCKIPSD NCOA6 NEFL NFAT5 NIPA1 NMU NMUR2 NNAT NNT NPB
NPM1 NPPB NPSR1 NPW NPY NPY1R NPY2R NR1H3 NR3C1 NT5C1B NTNG1 NTRK2 NTRK3 NTSR1 NUCB1 NUCB2 NUMA1 OGN OLIG2 OPN1SW OPRD1 OPRL1 OPRM1 OR2AG1 OXT
OXTR PALB2 PALLD PAM PANK2 PARP9 PDE3B PDLIM7 PEPB PGC PLCL1 PML POLDIP2 POMC POSTN PPIG PRKAA1 PRKAA2 PRKAB1 PRKAR1A PRL PRNP PRSS1 PSMB6 PTGDS
PTGES PTGS2 PTH PTPN11 PTPN22 PTPN3 PYY RAN RARA RCBTB1 RETN RMC1 RNF19A RPS19 RSPO1 S100B SCARB2 SCD SCLY SDS SETD2 SGSH SHBG SHCBP1 SIRT1
SLC18A1 SLC19A2 SLC39A4 SLC46A1 SLC4A1 SLC5A1 SLC5A2 SLC6A2 SLC6A3 SLC6A4 SMAD4 SMIM20 SMUG1 SNCA SORCS2 SPAG9 SPINK1 SPX SS18L1 SST STAR STAT3 STAT4 STAT5B STATH
STMN1 SYTL5 TAC1 TACR1 TAFA2 TAL1 TAS2R38 TBL1XR1 TET2 TGFB1 TLR4 TNF TNFRSF10A TNFRSF1A TNXB TP53 TPH2 TREX1 TXNRD2 UBAC2 UCN UCN2 UCN3 UCP2 UCP3
UMOD VDR VEGFA VIP WAS WDHD1 YY1 ZBTB16 ZDHHC2 ZGLP1 ZW10

Gene list: Anorexia
A lack or loss of appetite for food (as a medical condition). (Human Phenotype Ontology, HP_0002039)
Link: https://www.disgenet.org/browser/0/1/0/C0497397
